microRNA set: CCNL1
Species: Homo sapiens
Database: miEAA, NPInter precursor

microRNAs (10):
- hsa-mir-32
- hsa-mir-191
- hsa-mir-29c
- hsa-mir-148a
- hsa-mir-148b
- hsa-mir-196a-2
- hsa-mir-421
- hsa-mir-150
- hsa-mir-216b
- hsa-mir-222
